Disease: Shock, Hemorrhagic
Species: Homo sapiens
Database: DisGeNET, all sources
UMLS: C0036982
Class: Pathologic Function

Score 0.3 or more (7):
- CXCL1 (C-X-C motif chemokine ligand 1)
- IL6 (interleukin 6)
- SLC9A1 (solute carrier family 9 member A1)
- TNF (tumor necrosis factor)
- CXCL2 (C-X-C motif chemokine ligand 2)
- ICAM1 (intercellular adhesion molecule 1)
- MPO (myeloperoxidase)

Score 0.1 to 0.3 (34):
- ADM (adrenomedullin)
- ARG2 (arginase 2)
- BAD (BCL2 associated agonist of cell death)
- BCL2 (BCL2 apoptosis regulator)
- BCL2L1 (BCL2 like 1)
- CASP3 (caspase 3)
- CASP8 (caspase 8)
- CNR1 (cannabinoid receptor 1)
- ESR1 (estrogen receptor 1)
- ESR2 (estrogen receptor 2)
- F2 (coagulation factor II, thrombin)
- F8 (coagulation factor VIII)
- MTOR (mechanistic target of rapamycin kinase)
- GJA1 (gap junction protein alpha 1)
- GJA5 (gap junction protein alpha 5)
- CFH (complement factor H)
- HMOX1 (heme oxygenase 1)
- HP (haptoglobin)
- HSPA1A (heat shock protein family A (Hsp70) member 1A)
- IFNG (interferon gamma)
- IL1A (interleukin 1 alpha)
- IL1B (interleukin 1 beta)
- IL4 (interleukin 4)
- IL10 (interleukin 10)
- MYC (MYC proto-oncogene, bHLH transcription factor)
- NOS2 (nitric oxide synthase 2)
- NOS3 (nitric oxide synthase 3)
- OTC (ornithine transcarbamylase)
- MAPK1 (mitogen-activated protein kinase 1)
- RELA (RELA proto-oncogene, NF-kB subunit)
- TFAM (transcription factor A, mitochondrial)
- VWF (von Willebrand factor)
- CUL5 (cullin 5)
- SIRT1 (sirtuin 1)
